# MP_LYSOSOMAL_PROTEIN_ACCUMULATION

Organism: Mus musculus
Source: MSigDB 2026.2.Mm, Mammalian Phenotype Ontology

buildup of protein in the lysosome

Members (16):
- Arsg (arylsulfatase G)
- Atp13a2 (ATPase type 13A2)
- Bloc1s5 (biogenesis of lysosomal organelles complex-1, subunit 5, muted)
- C9orf72 (C9orf72, member of C9orf72-SMCR8 complex)
- Clcn6 (chloride channel, voltage-sensitive 6)
- Clcn7 (chloride channel, voltage-sensitive 7)
- Ctsd (cathepsin D)
- Galns (galactosamine (N-acetyl)-6-sulfatase)
- Gnptab (N-acetylglucosamine-1-phosphate transferase, alpha and beta subunits)
- Ids (iduronate 2-sulfatase)
- Idua (iduronidase, alpha-L)
- Lgmn (legumain)
- Lyst (lysosomal trafficking regulator)
- M6pr (mannose-6-phosphate receptor, cation dependent)
- Sc5d (sterol-C5-desaturase)
- Washc4 (WASH complex subunit 4)

Exact source: MP:0005059
